Organism: Mus musculus
Source: Mouse Genome Informatics, Mammalian Phenotype annotations of single-gene genotypes

Genes whose perturbation gives this phenotype (268):
- Fzd1: Fzd1<em1(IMPC)Mbp>/Fzd1<em1(IMPC)Mbp>
- Milr1: Milr1<tm1b(EUCOMM)Hmgu>/Milr1<tm1b(EUCOMM)Hmgu>
- M6pr: M6pr<em1(IMPC)Mbp>/M6pr<em1(IMPC)Mbp>
- Tmod2: Tmod2<tm1b(KOMP)Wtsi>/Tmod2<tm1b(KOMP)Wtsi>
- Stxbp5l: Stxbp5l<tm1.1(KOMP)Vlcg>/Stxbp5l<tm1.1(KOMP)Vlcg>
- Zfp60: Zfp60<tm1b(KOMP)Mbp>/Zfp60<tm1b(KOMP)Mbp>; Zfp60<tm1b(KOMP)Mbp>/Zfp60<+>
- Specc1l: Specc1l<em1(IMPC)J>/Specc1l<em1(IMPC)J>
- Lcn2: Lcn2<tm1b(KOMP)Wtsi>/Lcn2<tm1b(KOMP)Wtsi>
- Vrk1: Vrk1<em1(IMPC)Mbp>/Vrk1<+>
- Rer1 (retention in endoplasmic reticulum sorting receptor 1): Rer1<tm1.1(KOMP)Vlcg>/Rer1<+>
- Snx6: Snx6<em1(IMPC)J>/Snx6<em1(IMPC)J>
- Kcne1: Kcne1<tm1b(EUCOMM)Hmgu>/Kcne1<tm1b(EUCOMM)Hmgu>
- Bpifa2 (BPI fold containing family A, member 2): Bpifa2<em1(IMPC)Mbp>/Bpifa2<em1(IMPC)Mbp>
- Lamtor4: Lamtor4<em1(IMPC)Ccpcz>/Lamtor4<+>
- Exph5: Exph5<tm1b(EUCOMM)Wtsi>/Exph5<tm1b(EUCOMM)Wtsi>
- Adprm: Adprm<tm1b(EUCOMM)Hmgu>/Adprm<tm1b(EUCOMM)Hmgu>
- Strn3: Strn3<tm1b(KOMP)Wtsi>/Strn3<+>
- Scamp5: Scamp5<tm1.1(KOMP)Vlcg>/Scamp5<+>
- Dnajb3: Dnajb3<tm1.1(KOMP)Vlcg>/Dnajb3<tm1.1(KOMP)Vlcg>
- Slc26a10: Slc26a10<em1(IMPC)J>/Slc26a10<em1(IMPC)J>
- Cops7a (COP9 signalosome subunit 7A): Cops7a<tm1b(KOMP)Mbp>/Cops7a<tm1b(KOMP)Mbp>
- Tube1: Tube1<em1(IMPC)Hmgu>/Tube1<+>
- Atp6v1b2: Atp6v1b2<em1Pcamp>/Atp6v1b2<em1Pcamp> PMID:37628590
- Elfn1: Elfn1<tm1.1(KOMP)Vlcg>/Elfn1<tm1.1(KOMP)Vlcg>
- Hoga1 (4-hydroxy-2-oxoglutarate aldolase 1): Hoga1<em1(IMPC)Bay>/Hoga1<em1(IMPC)Bay>
- Zhx3: Zhx3<tm1.1(KOMP)Vlcg>/Zhx3<tm1.1(KOMP)Vlcg>
- Sox18: Sox18<tm1.1(KOMP)Vlcg>/Sox18<tm1.1(KOMP)Vlcg>
- Cyb5d2: Cyb5d2<tm1.1(KOMP)Wtsi>/Cyb5d2<tm1.1(KOMP)Wtsi>
- Zdhhc7: Zdhhc7<tm1.1Wqz>/Zdhhc7<tm1.1Wqz> PMID:31183559
- Mettl5: Mettl5<em1(IMPC)Hmgu>/Mettl5<em1(IMPC)Hmgu>
- Leprotl1: Leprotl1<tm1b(EUCOMM)Hmgu>/Leprotl1<tm1b(EUCOMM)Hmgu>
- Negr1: Negr1<tm1b(KOMP)Wtsi>/Negr1<tm1b(KOMP)Wtsi>
- Zfp281: Zfp281<em1(IMPC)Mbp>/Zfp281<+>
- Abca9 (ATP-binding cassette, sub-family A member 9): Abca9<em1(IMPC)J>/Abca9<em1(IMPC)J>
- Epb41l1: Epb41l1<tm1b(EUCOMM)Wtsi>/Epb41l1<tm1b(EUCOMM)Wtsi>
- Elmod1 (ELMO/CED-12 domain containing 1): Elmod1<tm1b(EUCOMM)Hmgu>/Elmod1<tm1b(EUCOMM)Hmgu>
- Tomt: Tomt<em1(IMPC)Tcp>/Tomt<em1(IMPC)Tcp>
- Prpf6: Prpf6<tm1.1(KOMP)Vlcg>/Prpf6<+>
- Defb1: Defb1<em1(IMPC)Mbp>/Defb1<em1(IMPC)Mbp>
- Msx1: Msx1<tm1b(KOMP)Wtsi>/Msx1<+>
- Sf3b3: Sf3b3<em1(IMPC)J>/Sf3b3<+>
- Fbxo28: Fbxo28<em1(IMPC)Mhzh>/Fbxo28<+>
- Elfn2: Elfn2<tm1.1(KOMP)Vlcg>/Elfn2<tm1.1(KOMP)Vlcg>
- Kcnt1: Kcnt1<em1(IMPC)Mbp>/Kcnt1<em1(IMPC)Mbp>; Kcnt1<em1Nju>/Kcnt1<em1Nju> PMID:35197318
- Zbtb43: Zbtb43<tm1b(KOMP)Mbp>/Zbtb43<tm1b(KOMP)Mbp>
- Slitrk2: Slitrk2<em1(IMPC)Mbp>/Y
- Abhd17b: Abhd17b<em1(IMPC)J>/Abhd17b<em1(IMPC)J>
- Chst8: Chst8<tm1b(KOMP)Mbp>/Chst8<tm1b(KOMP)Mbp>
- Slc6a6: Slc6a6<em1(IMPC)Mbp>/Slc6a6<em1(IMPC)Mbp>
- Vti1a: Vti1a<tm1.1(KOMP)Vlcg>/Vti1a<tm1.1(KOMP)Vlcg>
- Pdss2: Pdss2<tm1b(EUCOMM)Hmgu>/Pdss2<+>
- Rap2b: Rap2b<tm1.1(KOMP)Vlcg>/Rap2b<tm1.1(KOMP)Vlcg>
- Mmaa: Mmaa<em1(IMPC)J>/Mmaa<em1(IMPC)J>
- Chst10: Chst10<em1(IMPC)Hmgu>/Chst10<em1(IMPC)Hmgu>
- Krtcap2: Krtcap2<em1(IMPC)J>/Krtcap2<em1(IMPC)J>
- Syn3: Syn3<tm1.1(KOMP)Vlcg>/Syn3<tm1.1(KOMP)Vlcg>
- Panx1: Panx1<tm1b(KOMP)Wtsi>/Panx1<tm1b(KOMP)Wtsi>
- Nos2: Nos2<em1(IMPC)Bay>/Nos2<em1(IMPC)Bay>
- Cnr1: Cnr1<tm1.1(KOMP)Vlcg>/Cnr1<+>
- Gnb4: Gnb4<em1(IMPC)H>/Gnb4<em1(IMPC)H>
- Napb: Napb<tm1b(EUCOMM)Hmgu>/Napb<+>
- Antkmt: Antkmt<tm1.1(KOMP)Vlcg>/Antkmt<tm1.1(KOMP)Vlcg>
- Dagla: Dagla<tm1a(EUCOMM)Wtsi>/Dagla<tm1a(EUCOMM)Wtsi>
- Strn4: Strn4<tm1b(EUCOMM)Hmgu>/Strn4<+>
- Rfx7: Rfx7<tm2b(EUCOMM)Hmgu>/Rfx7<+>
- Lrrtm1: Lrrtm1<em1(IMPC)Mbp>/Lrrtm1<em1(IMPC)Mbp>
- Neil2: Neil2<em1(IMPC)J>/Neil2<em1(IMPC)J>
- Camk2b: Camk2b<tm1b(EUCOMM)Hmgu>/Camk2b<+>
- Cep95: Cep95<em1(IMPC)J>/Cep95<em1(IMPC)J>
- Fgf12: Fgf12<tm1b(KOMP)Wtsi>/Fgf12<tm1b(KOMP)Wtsi>
- Pudp: Pudp<tm1.1(KOMP)Vlcg>/Pudp<tm1.1(KOMP)Vlcg>
- Strbp: Strbp<em1(IMPC)Hmgu>/Strbp<em1(IMPC)Hmgu>
- Lrfn5: Lrfn5<em1(IMPC)Tcp>/Lrfn5<em1(IMPC)Tcp>
- Rsad2 (radical S-adenosyl methionine domain containing 2): Rsad2<em1(IMPC)H>/Rsad2<em1(IMPC)H>
- Cystm1: Cystm1<tm1b(EUCOMM)Hmgu>/Cystm1<tm1b(EUCOMM)Hmgu>
- Clcn1: Clcn1<em1(IMPC)Mbp>/Clcn1<em1(IMPC)Mbp>
- Fndc9: Fndc9<tm1.1(KOMP)Vlcg>/Fndc9<tm1.1(KOMP)Vlcg>
- Cdh11: Cdh11<em1(IMPC)Mbp>/Cdh11<em1(IMPC)Mbp>
- Zbtb32: Zbtb32<tm1b(KOMP)Mbp>/Zbtb32<tm1b(KOMP)Mbp>
- Sacm1l: Sacm1l<tm1b(KOMP)Wtsi>/Sacm1l<+>
- Lmo1: Lmo1<tm1b(KOMP)Mbp>/Lmo1<tm1b(KOMP)Mbp>
- Dgkq: Dgkq<tm1b(KOMP)Wtsi>/Dgkq<tm1b(KOMP)Wtsi>
- Vldlr: Vldlr<em1(IMPC)Mbp>/Vldlr<em1(IMPC)Mbp>
- Trim47: Trim47<em1(IMPC)Bay>/Trim47<em1(IMPC)Bay>
- Ssu72: Ssu72<em1(IMPC)J>/Ssu72<+>
- Actr3b: Actr3b<em1(IMPC)J>/Actr3b<em1(IMPC)J>
- Nsf: Nsf<tm1b(KOMP)Mbp>/Nsf<+>
- Iqsec3: Iqsec3<tm3b(KOMP)Wtsi>/Iqsec3<tm3b(KOMP)Wtsi>
- Rhobtb1: Rhobtb1<em2(IMPC)Ccpcz>/Rhobtb1<em2(IMPC)Ccpcz>
- Nav2: Nav2<em1(IMPC)Tcp>/Nav2<em1(IMPC)Tcp>
- Nsun5: Nsun5<tm2b(EUCOMM)Wtsi>/Nsun5<tm2b(EUCOMM)Wtsi>
- Entrep1: Entrep1<em1(IMPC)Bay>/Entrep1<em1(IMPC)Bay>
- Pogz: Pogz<em1Tnkw>/Pogz<+> PMID:32103003
- Nars2: Nars2<em1(IMPC)J>/Nars2<+>
- Lgi4: Lgi4<tm1.1(KOMP)Vlcg>/Lgi4<+>
- Fam168a: Fam168a<em1(IMPC)J>/Fam168a<em1(IMPC)J>
- Epha3: Epha3<em1(IMPC)Mbp>/Epha3<em1(IMPC)Mbp>
- Lrrc4b: Lrrc4b<tm1Lex>/Lrrc4b<tm1Lex> PMID:31166939
- Cnp: Cnp<tm1b(EUCOMM)Wtsi>/Cnp<tm1b(EUCOMM)Wtsi>
- Rab6b: Rab6b<em1(IMPC)J>/Rab6b<em1(IMPC)J>
- Hirip3: Hirip3<tm1.1(KOMP)Mbp>/Hirip3<tm1.1(KOMP)Mbp>
- Kdm3a: Kdm3a<em1(IMPC)Mbp>/Kdm3a<em1(IMPC)Mbp>
- Tgds: Tgds<em1(IMPC)Mbp>/Tgds<+>
- Zbtb5: Zbtb5<tm2b(EUCOMM)Hmgu>/Zbtb5<tm2b(EUCOMM)Hmgu>
- Vps13c: Vps13c<tm1b(EUCOMM)Hmgu>/Vps13c<tm1b(EUCOMM)Hmgu>
- Rnf148: Rnf148<em1(IMPC)Ccpcz>/Rnf148<em1(IMPC)Ccpcz>
- Rnf20: Rnf20<tm1.1(KOMP)Vlcg>/Rnf20<+>
- Fscn1 (fascin actin-bundling protein 1): Fscn1<tm1.1(KOMP)Vlcg>/Fscn1<+>
- Try10: Try10<em1(IMPC)J>/Try10<em1(IMPC)J>
- Samd11: Samd11<em1(IMPC)J>/Samd11<em1(IMPC)J>
- Lrrc15 (leucine rich repeat containing 15): Lrrc15<tm1b(KOMP)Wtsi>/Lrrc15<tm1b(KOMP)Wtsi>
- Tenm4: Tenm4<em1(IMPC)Tcp>/Tenm4<em1(IMPC)Tcp>
- Fyco1: Fyco1<em1(IMPC)J>/Fyco1<em1(IMPC)J>
- Ilkap: Ilkap<em1(IMPC)Tcp>/Ilkap<em1(IMPC)Tcp>
- Tspan13: Tspan13<em1(IMPC)Kmpc>/Tspan13<em1(IMPC)Kmpc>
- Kbtbd7: Kbtbd7<tm1.1(KOMP)Vlcg>/Kbtbd7<tm1.1(KOMP)Vlcg>
- 1700010I14Rik (RIKEN cDNA 1700010I14 gene): 1700010I14Rik<tm2b(KOMP)Wtsi>/1700010I14Rik<tm2b(KOMP)Wtsi>
- Pxdn: Pxdn<em1(IMPC)J>/Pxdn<em1(IMPC)J>
- Nol4: Nol4<em1(IMPC)J>/Nol4<em1(IMPC)J>
- Dock4 (dedicator of cytokinesis 4): Dock4<em1(IMPC)Hmgu>/Dock4<em1(IMPC)Hmgu>
- Kcnf1: Kcnf1<em1(IMPC)H>/Kcnf1<em1(IMPC)H>
- Nedd4: Nedd4<tm2b(EUCOMM)Hmgu>/Nedd4<+>
- Mettl23: Mettl23<em1(IMPC)Hmgu>/Mettl23<em1(IMPC)Hmgu>
- Dalrd3: Dalrd3<em1(IMPC)J>/Dalrd3<em1(IMPC)J>
- Myh1 (myosin, heavy polypeptide 1, skeletal muscle, adult): Myh1<tm1b(KOMP)Wtsi>/Myh1<tm1b(KOMP)Wtsi>
- Plin4: Plin4<tm1.1(KOMP)Wtsi>/Plin4<tm1.1(KOMP)Wtsi>
- Csf2rb: Csf2rb<tm2b(EUCOMM)Hmgu>/Csf2rb<+>
- Asf1a: Asf1a<tm1b(KOMP)Wtsi>/Asf1a<+>
- Nisch: Nisch<tm1b(EUCOMM)Hmgu>/Nisch<tm1b(EUCOMM)Hmgu>
- Metap1: Metap1<em1(IMPC)Tcp>/Metap1<+>
- Prep: Prep<tm1b(KOMP)Wtsi>/Prep<+>
- Hpdl: Hpdl<em1(IMPC)Mbp>/Hpdl<+>
- Scg5: Scg5<em1(IMPC)Mbp>/Scg5<em1(IMPC)Mbp>
- Prkag2: Prkag2<em1(IMPC)J>/Prkag2<em1(IMPC)J>
- Rnf10: Rnf10<tm1b(KOMP)Wtsi>/Rnf10<tm1b(KOMP)Wtsi>
- Grp: Grp<em1(IMPC)H>/Grp<em1(IMPC)H>
- Akr1c19: Akr1c19<em1(IMPC)J>/Akr1c19<em1(IMPC)J>
- Dsg1c: Dsg1c<em1(IMPC)Mbp>/Dsg1c<em1(IMPC)Mbp>
- Wdr64: Wdr64<em1(IMPC)Bay>/Wdr64<+>
- Fubp1: Fubp1<em1(IMPC)Mbp>/Fubp1<+>
- Irgm2: Irgm2<em1(IMPC)J>/Irgm2<em1(IMPC)J>
- Acadsb: Acadsb<em1(IMPC)J>/Acadsb<em1(IMPC)J>
- Prss8: Prss8<tm1b(EUCOMM)Hmgu>/Prss8<+>
- Nr1d1: Nr1d1<tm1(KOMP)Vlcg>/Nr1d1<tm1(KOMP)Vlcg>
- Gsg1l: Gsg1l<em1(IMPC)Mbp>/Gsg1l<em1(IMPC)Mbp>
- Otogl: Otogl<em1(IMPC)J>/Otogl<em1(IMPC)J>
- Fgd5: Fgd5<em1(IMPC)Mbp>/Fgd5<+>
- Arap3: Arap3<em1(IMPC)J>/Arap3<em1(IMPC)J>
- Strc: Strc<em1(IMPC)Bay>/Strc<+>
- Smg9: Smg9<em1(IMPC)J>/Smg9<+>
- D5Ertd579e: D5Ertd579e<em1(IMPC)J>/D5Ertd579e<em1(IMPC)J>
- Irx1: Irx1<tm1.1(KOMP)Vlcg>/Irx1<+>
- Lima1: Lima1<tm1b(KOMP)Wtsi>/Lima1<tm1b(KOMP)Wtsi>
- Cdip1: Cdip1<tm1.1(KOMP)Vlcg>/Cdip1<+>
- Zc3h7a: Zc3h7a<em1(IMPC)J>/Zc3h7a<em1(IMPC)J>
- Mtg1 (mitochondrial ribosome-associated GTPase 1): Mtg1<em1(IMPC)Bay>/Mtg1<+>
- Lpar6: Lpar6<tm1.1(KOMP)Vlcg>/Lpar6<tm1.1(KOMP)Vlcg>
- Wscd2: Wscd2<em1(IMPC)J>/Wscd2<em1(IMPC)J>
- Tanc2: Tanc2<em1(IMPC)Hmgu>/Tanc2<em1(IMPC)Hmgu>
- Sox14: Sox14<em1(IMPC)Ccpcz>/Sox14<em1(IMPC)Ccpcz>
- Stx16: Stx16<tm1b(KOMP)Wtsi>/Stx16<tm1b(KOMP)Wtsi>
- Sdha: Sdha<tm2b(KOMP)Wtsi>/Sdha<+>
- Aldoa: Aldoa<tm1.1(KOMP)Wtsi>/Aldoa<+>
- Rasgef1b: Rasgef1b<em1(IMPC)J>/Rasgef1b<em1(IMPC)J>
- Shisa4: Shisa4<tm1b(KOMP)Wtsi>/Shisa4<tm1b(KOMP)Wtsi>
- Mplkip: Mplkip<tm1.1(KOMP)Vlcg>/Mplkip<tm1.1(KOMP)Vlcg>
- Tmsb4x: Tmsb4x<em1(IMPC)Mbp>/Tmsb4x<em1(IMPC)Mbp>
- Csmd3: Csmd3<em1(IMPC)Mbp>/Csmd3<em1(IMPC)Mbp>
- Kcnd3: Kcnd3<em1(IMPC)J>/Kcnd3<em1(IMPC)J>
- Pcdh18: Pcdh18<tm1.1(KOMP)Vlcg>/Pcdh18<tm1.1(KOMP)Vlcg>
- Ndufv3: Ndufv3<em1(IMPC)Bay>/Ndufv3<em1(IMPC)Bay>
- Ccr8: Ccr8<em1(IMPC)Mbp>/Ccr8<em1(IMPC)Mbp>
- Sbspon: Sbspon<em1(IMPC)Ccpcz>/Sbspon<em1(IMPC)Ccpcz>
- Gnb2: Gnb2<em1(IMPC)J>/Gnb2<em1(IMPC)J>
- Tppp: Tppp<tm1.1(KOMP)Vlcg>/Tppp<tm1.1(KOMP)Vlcg>
- Nod2: Nod2<em1(IMPC)Mbp>/Nod2<em1(IMPC)Mbp>
- Robo1: Robo1<em1(IMPC)Mbp>/Robo1<+>
- Nup54: Nup54<em1(IMPC)Bay>/Nup54<+>
- Osbpl8: Osbpl8<em1(IMPC)Tcp>/Osbpl8<em1(IMPC)Tcp>
- Sgsm3: Sgsm3<em1(IMPC)Bay>/Sgsm3<em1(IMPC)Bay>
- Psmc6: Psmc6<tm1b(KOMP)Wtsi>/Psmc6<+>
- Keg1: Keg1<tm1b(KOMP)Mbp>/Keg1<tm1b(KOMP)Mbp>
- Ptp4a3: Ptp4a3<em1(IMPC)Mbp>/Ptp4a3<em1(IMPC)Mbp>
- Macrod2: Macrod2<tm1.1(KOMP)Vlcg>/Macrod2<tm1.1(KOMP)Vlcg>
- Prr15l: Prr15l<tm1.1(KOMP)Vlcg>/Prr15l<tm1.1(KOMP)Vlcg>
- Ngfr: Ngfr<tm1b(EUCOMM)Wtsi>/Ngfr<tm1b(EUCOMM)Wtsi>
- Ube3a: Ube3a<em1Mjz>/Ube3a<em1Mjz> PMID:37389991; Ube3a<em1Mjz>/Ube3a<+> PMID:37389991
- Zfp42: Zfp42<tm1b(KOMP)Mbp>/Zfp42<+>
- Trmt44: Trmt44<em1(IMPC)Bay>/Trmt44<em1(IMPC)Bay>
- Slc25a18: Slc25a18<em1(IMPC)Mbp>/Slc25a18<em1(IMPC)Mbp>
- Gpr101: Gpr101<tm1b(KOMP)Mbp>/Y
- Slc22a3: Slc22a3<em1(IMPC)Mbp>/Slc22a3<em1(IMPC)Mbp>
- Mecp2: Mecp2<em1Jlzn>/Y PMID:32469049
- Atp2b3: Atp2b3<em1(IMPC)J>/Atp2b3<em1(IMPC)J>
- Cacna1b: Cacna1b<tm1b(KOMP)Wtsi>/Cacna1b<tm1b(KOMP)Wtsi>
- Slc10a4: Slc10a4<tm1b(KOMP)Wtsi>/Slc10a4<tm1b(KOMP)Wtsi>
- Postn: Postn<tm1.1(KOMP)Vlcg>/Postn<tm1.1(KOMP)Vlcg>
- Dapl1 (death associated protein-like 1): Dapl1<em1(IMPC)Kmpc>/Dapl1<em1(IMPC)Kmpc>
- Zpld1: Zpld1<em1(IMPC)J>/Zpld1<em1(IMPC)J>
- Sbf1: Sbf1<em1(IMPC)Mbp>/Sbf1<em1(IMPC)Mbp>
- Lemd3: Lemd3<em1(IMPC)Bay>/Lemd3<+>
- Smarcc2: Smarcc2<em1(IMPC)J>/Smarcc2<+>
- Nrsn1: Nrsn1<tm1.1(KOMP)Vlcg>/Nrsn1<tm1.1(KOMP)Vlcg>
- Jak3: Jak3<em1(IMPC)Mbp>/Jak3<+>
- Xylt1: Xylt1<em1(IMPC)J>/Xylt1<+>
- Cxxc4: Cxxc4<em1(IMPC)J>/Cxxc4<em1(IMPC)J>
- Ofcc1: Ofcc1<em1(IMPC)J>/Ofcc1<em1(IMPC)J>
- Ajap1: Ajap1<tm1b(EUCOMM)Hmgu>/Ajap1<tm1b(EUCOMM)Hmgu>
- Zfyve19: Zfyve19<em1(IMPC)J>/Zfyve19<em1(IMPC)J>
- Rab11fip3: Rab11fip3<em1(IMPC)J>/Rab11fip3<em1(IMPC)J>
- Ap3s2: Ap3s2<tm1b(EUCOMM)Hmgu>/Ap3s2<tm1b(EUCOMM)Hmgu>
- Tbr1: Tbr1<tm1.1Csbd>/Tbr1<+> PMID:31680851
- Kcnj3: Kcnj3<tm1.1(KOMP)Vlcg>/Kcnj3<tm1.1(KOMP)Vlcg>
- Phf8: Phf8<tm1.1Hoch>/Y PMID:28485378
- Ap4e1: Ap4e1<tm1b(KOMP)Wtsi>/Ap4e1<tm1b(KOMP)Wtsi>
- Ncald: Ncald<tm1.1(KOMP)Vlcg>/Ncald<tm1.1(KOMP)Vlcg>
- Zfhx2: Zfhx2<em1(IMPC)Rbrc>/Zfhx2<em1(IMPC)Rbrc>
- Fgf10: Fgf10<tm1b(EUCOMM)Wtsi>/Fgf10<+>
- Trak2: Trak2<em1(IMPC)Mbp>/Trak2<em1(IMPC)Mbp>
- Ikzf4: Ikzf4<em1(IMPC)Rbrc>/Ikzf4<em1(IMPC)Rbrc>
- Cbr3 (carbonyl reductase 3): Cbr3<em1(IMPC)Ics>/Cbr3<em1(IMPC)Ics>
- Tbc1d30: Tbc1d30<em1(IMPC)J>/Tbc1d30<em1(IMPC)J>
- Il1rl2: Il1rl2<em1(IMPC)Mbp>/Il1rl2<em1(IMPC)Mbp>
- Nptn: Nptn<tm1b(EUCOMM)Hmgu>/Nptn<tm1b(EUCOMM)Hmgu>
- Tmem184b: Tmem184b<tm1.1(KOMP)Vlcg>/Tmem184b<tm1.1(KOMP)Vlcg>
- Plppr5 (phospholipid phosphatase related 5): Plppr5<em2Gpt>/Plppr5<em2Gpt> PMID:33692754
- Cep85l: Cep85l<em1(IMPC)Mbp>/Cep85l<em1(IMPC)Mbp>
- Bbs4: Bbs4<tm1b(EUCOMM)Hmgu>/Bbs4<+>
- Cers5: Cers5<tm2b(KOMP)Mbp>/Cers5<tm2b(KOMP)Mbp>
- Ncf1: Ncf1<em1(IMPC)Mbp>/Ncf1<em1(IMPC)Mbp>
- Kif1b: Kif1b<tm1b(KOMP)Wtsi>/Kif1b<+>
- Cnot7: Cnot7<em1(IMPC)Rbrc>/Cnot7<em1(IMPC)Rbrc>
- Tmem151b: Tmem151b<tm1b(KOMP)Wtsi>/Tmem151b<tm1b(KOMP)Wtsi>
- Zfp212: Zfp212<em1Jhsn>/Zfp212<em1Jhsn> PMID:34815492
- Fbxo25: Fbxo25<em1(IMPC)Ccpcz>/Fbxo25<em1(IMPC)Ccpcz>
- Ecpas: Ecpas<em1(IMPC)J>/Ecpas<em1(IMPC)J>
- Hjv: Hjv<tm1b(KOMP)Wtsi>/Hjv<tm1b(KOMP)Wtsi>
- Csnk2a2 (casein kinase 2, alpha prime polypeptide): Csnk2a2<em1(IMPC)Mbp>/Csnk2a2<em1(IMPC)Mbp>
- Tpgs2: Tpgs2<tm1.1(KOMP)Vlcg>/Tpgs2<tm1.1(KOMP)Vlcg>
- Ano2: Ano2<em1(IMPC)Ccpcz>/Ano2<em1(IMPC)Ccpcz>
- Lrit3 (leucine-rich repeat, immunoglobulin-like and transmembrane domains 3): Lrit3<em1(IMPC)Mbp>/Lrit3<em1(IMPC)Mbp>
- Ncoa2: Ncoa2<em1(IMPC)Mbp>/Ncoa2<+>
- Dsc3: Dsc3<tm1b(EUCOMM)Wtsi>/Dsc3<+>
- Fcho1: Fcho1<em1(IMPC)Bay>/Fcho1<em1(IMPC)Bay>
- Il9r: Il9r<em1(IMPC)Mbp>/Il9r<em1(IMPC)Mbp>
- Sart1: Sart1<tm1.1(KOMP)Vlcg>/Sart1<+>
- Pcif1: Pcif1<em1(IMPC)Bay>/Pcif1<em1(IMPC)Bay>
- Syt7: Syt7<em2(IMPC)H>/Syt7<em2(IMPC)H>
- Rgp1: Rgp1<tm1.1(KOMP)Vlcg>/Rgp1<+>
- Ptms (parathymosin): Ptms<tm1.1(KOMP)Wtsi>/Ptms<+>
- Srp72: Srp72<em1(IMPC)Bay>/Srp72<+>
- Slc35h1: Slc35c2<tm1.1(KOMP)Vlcg>/Slc35c2<tm1.1(KOMP)Vlcg>
- Comt: Comt<tm1b(EUCOMM)Wtsi>/Comt<tm1b(EUCOMM)Wtsi>
- Grik3: Grik3<em1(IMPC)Mbp>/Grik3<em1(IMPC)Mbp>
- Dcaf11: Dcaf11<tm1d(KOMP)Wtsi>/Dcaf11<tm1d(KOMP)Wtsi> PMID:38301772
- Anks1: Anks1<tm1b(KOMP)Wtsi>/Anks1<tm1b(KOMP)Wtsi>
- Rab11fip4: Rab11fip4<em1(IMPC)J>/Rab11fip4<em1(IMPC)J>
- Tiprl: Tiprl<tm1.1(KOMP)Vlcg>/Tiprl<+>
- Tnrc6b: Tnrc6b<em1(IMPC)Bay>/Tnrc6b<em1(IMPC)Bay>
- Acox1: Acox1<em1(IMPC)Bay>/Acox1<em1(IMPC)Bay>
- Zfp512: Zfp512<em1(IMPC)J>/Zfp512<em1(IMPC)J>
- Cttn: Cttn<tm1b(EUCOMM)Hmgu>/Cttn<tm1b(EUCOMM)Hmgu>
- Nucb1 (nucleobindin 1): Nucb1<em1(IMPC)Mbp>/Nucb1<em1(IMPC)Mbp>
- Pcdh20: Pcdh20<em1(IMPC)H>/Pcdh20<em1(IMPC)H>
- Myo3a: Myo3a<tm1b(KOMP)Wtsi>/Myo3a<tm1b(KOMP)Wtsi>
- Syncrip: Syncrip<tm1b(EUCOMM)Hmgu>/Syncrip<+>
- Dcaf10: Dcaf10<tm1.1(KOMP)Vlcg>/Dcaf10<tm1.1(KOMP)Vlcg>
- Kif3b: Kif3b<tm1Noh>/Kif3b<+> PMID:31746486

Phenotype: decreased thigmotaxis
less than average preference for staying at the perimeter walls of an open area or in an enclosed versus exposed area; may be used as an indicator of increased anxiety response
Identifier: MP:0020870
Parent terms: is a decreased anxiety-related response
